Gene list: kcne4
Organism: Homo sapiens
Source: Harmonizome dataset GeneRIF Biological Term Annotations
Set type: biological term
Association: gene-biological term associations from literature-supported statements describing functions of genes
Measurement: association by literature curation
potassium channel, voltage gated subfamily E regulatory beta subunit 4. Voltage-gated potassium (Kv) channels represent the most complex class of voltage-gated ion channels from both functional and structural standpoints. Their diverse functions include regulating neurotransmitter release, heart rate, insulin secretion, neuronal excitability, epithelial electrolyte transport, smooth muscle contraction, and cell volume. This gene encodes a member of the potassium channel, voltage-gated, isk-related subfamily. This member is a type I membrane protein, and a beta subunit that assembles with a potassium channel alpha-subunit to modulate the gating kinetics and enhance stability of the multimeric complex. This gene is prominently expressed in the embryo and in adult uterus. [provided by RefSeq, Jul 2008] (NCBI Entrez Gene Database, 23704)

Genes (3):
KCNE1 KCNE4 KCNQ1
